GO term: manganese ion transmembrane transport
Species: Danio rerio
Database: Gene Ontology annotations
Description: A process in which a manganese ion is transported from one side of a membrane to the other by means of some agent such as a transporter or pore.
Identifier: GO:0071421
Synonyms: manganese ion membrane transport; transmembrane manganese transport
Parent terms: is a manganese ion transport; is a monoatomic cation transmembrane transport
Aspect: biological process
Evidence codes: IMP mutant phenotype; ISS sequence or structural similarity

Genes annotated directly (2):
- slc39a14 (solute carrier family 39 member 14): involved in, ISS
- slc39a8 (solute carrier family 39 member 8): acts upstream of or within, IMP PMID:30301978
